# mitochondrial proton-transporting ATP synthase complex, catalytic sector F(1) (GO:0000275)

Organism: Mus musculus
Source: miEAA, GO Annotations indirect mature

microRNAs (1):
- mmu-miR-425-5p
